GOBP_REGULATION_OF_SKELETAL_MUSCLE_TISSUE_GROWTH
Homo sapiens, MSigDB 2026.2.Hs, GO biological process

regulation of skeletal muscle tissue growth

Exact source: GO:0048631

Members (5):
- DLL1 (delta like canonical Notch ligand 1)
- MSTN (myostatin)
- IGF2 (insulin like growth factor 2)
- ACTN3 (actinin alpha 3)
- NACA (nascent polypeptide associated complex subunit alpha)
